Organism: Homo sapiens
Source: Harmonizome dataset GAD Gene-Disease Associations
Set type: disease
Association: gene-disease associations curated from genetic association studies
Measurement: genetic association by data aggregation from genome-wide association and other genetic association studies

Genes (12):
PARP1 GSTT1 MPO XRCC1 CYP2E1 EPHX1 GSTM1 GSTP1 APEX1 ALDH2 MGMT NQO1

Set: micronuclei, chromosome-defective
